GO0061072 iris morphogenesis
Mus musculus, miEAA, miRWalk GO mature

microRNAs (5):
mmu-miR-30e-5p, mmu-miR-136-5p, mmu-miR-340-5p, mmu-miR-9-5p, mmu-miR-26a-5p
